# tRNA(Val) (adenine(37)-N6)-methyltransferase activity

Organism: Escherichia coli K-12
Source: Gene Ontology annotations
Aspect: molecular function
Evidence codes: IEA electronic annotation

Catalysis of the reaction: S-adenosyl-L-methionine + adenosine(37) in tRNA(Val) = S-adenosyl-L-homocysteine + N(6)-methyladenosine(37) in tRNA(Val) + H+.

Genes annotated directly (1):
- yfiC (tRNA m(6)A37 methyltransferase): enables, IEA

Identifier: GO:7770054
Parent terms: is a N-methyltransferase activity; is a tRNA (adenine) methyltransferase activity
